dAMP kinase activity
Homo sapiens, Gene Ontology annotations

Catalysis of the reaction: dAMP + ATP = dADP + ADP.

Identifier: GO:0047506
Synonyms: (deoxy)adenylate kinase activity
Parent terms: is a deoxynucleoside phosphate kinase activity, ATP as phosphate donor
Aspect: molecular function
Evidence codes: EXP inferred from experiment; IEA electronic annotation

Genes annotated directly (3):
- AK1 (adenylate kinase 1): enables, EXP PMID:21080915; IEA
- AK4 (adenylate kinase 4): enables, EXP PMID:19766732; IEA
- AK9 (adenylate kinase 9): enables, EXP PMID:23416111; IEA
